mitochondrial intermembrane space (GO:0005758)
Saccharomyces cerevisiae, YeastEnrichr library GO Cellular Component 2018

Set type: genes annotated to a Gene Ontology cellular component

Genes (56):
ADK1, ATP23, CCP1, CMC1, CMC2, CMC4, COA4, COA6, COX11, COX12, COX17, COX19, CPR1, CPR3, CYB2, CYC1, CYC3, CYC7, CYM1, CYT2, DRE2, ERV1, GPM1, HMF1, HOT13,
HYR1, ISA2, MCR1, MDM35, MGM1, MIA40, MIX14, MIX17, MIX23, MPM1, MRX18, MTF1, NCE103, PDX3, PET191, POT1, PRD1, PTC5, PTC6, QCR6, RIB3, RIB4, SDH7, SOD1, TIM13,
TRR1, TRX1, UPS1, UPS2, UPS3, YNK1
